Disease: Progression of non-small cell lung cancer
Species: Homo sapiens
Database: DisGeNET, all sources
UMLS: C1737250
Class: Neoplastic Process

Score below 0.1, mostly text-mined (151):
EGFR, TP53, EGF, ESR1, FGF2, SNHG1, MIR145, MIR448, ALCAM, ANXA1, BCL2, CXCR5, CASP3, CHRNA4, CCR7, CYP2C9, DAP, DCN, E2F1, EPHA2, EPHB2, ESR2, ETV4, FGF9, GABPA,
HIC1, HIF1A, HOXA11, HOXB5, HSPA5, IGF1, IKBKB, IL6, IL6R, IL10, IL12RB2, ILF2, SMAD3, SMAD7, MDK, MDM2, MET, MMP7, MMP19, NFE2L2, NTRK2, PCNA, PDK1, CDK14, PGR,
PHB1, PIM1, PIK3R1, PIK3R2, PRH1, PRH2, MAPK1, PVT1, PYCR1, RARA, SNORD15A, SLC2A1, SOS2, ZEB1, TSPAN7, TMPO, YY1, FOXN1, IFITM1, ARHGEF7, CBFA2T2, KLF4, LONP1, TOPORS, FLOT1,
DLEU1, KLF2, LAMTOR5, CXCL13, CELF1, LILRB1, KCNQ1OT1, UBE2C, RASSF1, CD300A, DKK1, PPP1R13B, PART1, CHD5, LATS2, SNORA71A, CD274, NOX4, BPIFA1, WWOX, SIX4, PPP1R12C, CASS4, MCOLN1, DANCR,
ZSWIM5, GOLPH3, CHPF, CBLL1, LIMD2, VANGL1, HOPX, SNORD35B, SNORD14B, SNORD14C, SNORD14D, SNORD14E, SACK1F, ANKRD22, LINC00261, RDM1, HEPACAM, NEAT1, HOXA-AS2, SNHG15, OGFRP1, LINC00511, MIR107, MIR148A, MIR185,
MIR193A, MIR195, MIR200C, MIR203A, MIR21, MIR216A, MIR96, MIAT, MIR370, MIR383, MIR384, MIR409, MIR488, MIR495, MIR497, MIR503, MIR585, MIR590, MIR621, MIR625, MIR940, MIR889, TMPO-AS1, MIR1305, DSCAM-AS1,
CDR1-AS
